Phenotype: definitive erythrocyte differentiation
Species: Danio rerio
Database: ZFIN single-gene phenotypes, by affected structure or process
Description: Erythrocyte differentiation which occurs as part of the process of definitive hemopoiesis.
Identifier: GO:0060318
Synonyms: definitive erythropoiesis; definitive RBC differentiation; definitive red blood cell differentiation
Parent terms: is a erythrocyte differentiation; part of definitive hemopoiesis
Aspect: biological process

Genes whose perturbation gives this phenotype (3):
- lmo4la (LIM domain only 4-like a): (disrupted) WT + MO1-lmo4a ZDB-PUB-061205-1
- cdk9 (cyclin dependent kinase 9): (disrupted) WT + MO1-cdk9 ZDB-PUB-061205-1
- cbfa2t3 (CBFA2/RUNX1 partner transcriptional co-repressor 3): (disrupted) WT + MO1-cbfa2t3 ZDB-PUB-061205-1
